Aspartic peptidases (APEPT)
Drosophila melanogaster, FlyBase gene groups

Identifier: FBgg0001398
Parent terms: subgroup of Peptidases (PEPT)
Child terms with annotated genes: A1 aspartic endopeptidases (A1P) (13); A28 aspartic endopeptidases (A28P) (1); A22 aspartic endopeptidases (A22P) (3)

A1 aspartic endopeptidases (A1P) (13):
Bace cathD CG10104 CG17134 CG17283 CG31661 CG31926 CG31928 CG33128 CG5860 CG5863 CG6508 Pgcl

A28 aspartic endopeptidases (A28P) (1):
- rngo (rings lost)

A22 aspartic endopeptidases (A22P) (3):
Spp, Psn, SppL
